Organism: Drosophila melanogaster
Source: FlyEnrichr library GO Biological Process GeneRIF
Set type: genes linked to the term through PubMed papers that mention both

Genes (13):
- dpp (decapentaplegic)
- wg (wingless)
- yki (yorkie)
- Ubx (Ultrabithorax)
- ct (cut)
- hpo (hippo)
- mir-7 (mir-7 stem loop)
- Dad (Daughters against dpp)
- mahe (maheshvara)
- lov (jim lovell)
- N (Notch)
- ctp (cut up)
- kn (knot)

Gene set: CUT catabolic process (GO:0071034)
